Organism: Homo sapiens
Source: TransmiR v3, ChIP-seq

Level 1: binding at a predicted promoter (14):
hsa-mir-103a-2 hsa-mir-12136 hsa-mir-130b hsa-mir-185 hsa-mir-301b hsa-mir-3155a hsa-mir-4496 hsa-mir-4793 hsa-mir-5188 hsa-mir-6767 hsa-mir-6819 hsa-mir-7-3 hsa-mir-760 hsa-mir-8089

Level 2: binding at a promoter supported by high-throughput data (12):
hsa-mir-3120, hsa-mir-583, hsa-mir-6831, hsa-mir-3939, hsa-mir-378d-2, hsa-mir-101-2, hsa-mir-3150a, hsa-mir-4738, hsa-mir-6817, hsa-mir-4779, hsa-mir-630, hsa-mir-6515

Transcription factor: NCOA6 (nuclear receptor coactivator 6)
